# autosomal dominant nocturnal frontal lobe epilepsy 1

Organism: Drosophila melanogaster
Source: Alliance of Genome Resources disease annotations
Evidence codes: IEA electronic annotation

An autosomal dominant nocturnal frontal lobe epilepsy that has material basis in heterozygous mutation in the CHRNA4 gene on chromosome 20q13.

Associated genes (3):
- nAChRalpha2 (nicotinic Acetylcholine Receptor alpha2): implicated via orthology, IEA based on CHRNA4 (Hsa)
- nAChRalpha1 (nicotinic Acetylcholine Receptor alpha1): implicated via orthology, IEA based on CHRNA4 (Hsa); IEA based on Chrna4 (Mmu)
- nAChRalpha3 (nicotinic Acetylcholine Receptor alpha3): implicated via orthology, IEA based on Chrna4 (Mmu); IEA based on CHRNA4 (Hsa)

Identifier: DOID:0060682
Synonyms: ENFL1; epilepsy, nocturnal frontal lobe, 1; epilepsy, nocturnal frontal lobe, type 1
Parent terms: is a autosomal dominant nocturnal frontal lobe epilepsy
